GO term: purine ribonucleotide salvage
Species: Aspergillus nidulans FGSC A4
Database: Gene Ontology annotations
Description: Any process which produces a purine ribonucleotide from derivatives of it, without de novo synthesis.
Identifier: GO:0106380
Parent terms: is a purine ribonucleotide biosynthetic process; is a purine nucleotide salvage
Child terms with annotated genes: GMP salvage (1); IMP salvage (2); XMP salvage (1); AMP salvage (2)
Aspect: biological process
Evidence codes: IEA electronic annotation

Genes annotated directly (1):
- ANIA_06993 (xanthine phosphoribosyltransferase): involved in, IEA

Further genes annotated to more specific terms (3):
ANIA_09083, ANIA_02272, ANIA_08872
